cysteine-type deNEDDylase activity
Rattus norvegicus, Gene Ontology annotations

An thiol-dependent isopeptidase activity that cleaves NEDD8 from a target protein to which it is conjugated.

Identifier: GO:0140757
Parent terms: is a cysteine-type peptidase activity; is a deNEDDylase activity
Aspect: molecular function
Evidence codes: ISO sequence orthology; ISS sequence or structural similarity

Genes annotated directly (1):
- Uchl3 (ubiquitin C-terminal hydrolase L3): enables, ISS; ISO
